# meiotic spindle assembly

Organism: Macaca mulatta
Source: Gene Ontology annotations
Aspect: biological process
Evidence codes: IEA electronic annotation

The aggregation, arrangement and bonding together of a set of components to form the spindle that contributes to the process of meiosis.

Genes annotated directly (1):
- WASHC5 (WASH complex subunit 5): involved in, IEA

Further genes annotated to more specific terms (5):
- SKA3 (spindle and kinetochore associated complex subunit 3)
- SKA2 (spindle and kinetochore associated complex subunit 2)
- DDB1 (damage specific DNA binding protein 1)
- NDC80 (NDC80 kinetochore complex component)
- SKA1 (spindle and kinetochore associated complex subunit 1)

Identifier: GO:0090306
Synonyms: spindle assembly involved in meiosis
Parent terms: is a meiotic spindle organization; is a spindle assembly; part of meiotic chromosome segregation
Child terms with annotated genes: spindle assembly involved in female meiosis (5)
